# orofacial cleft 11

Organism: Homo sapiens
Source: GenCC gene-disease validity submissions

Genes (1):
- BMP4 (bone morphogenetic protein 4): limited (autosomal dominant, Labcorp Genetics (formerly Invitae)) PMID:19249007 PMID:21340693; strong (autosomal dominant, PanelApp Australia) PMID:19249007 PMID:21340693

Identifier: MONDO:0010906
